PMC4283216 F1
Homo sapiens, Enrichr library PFOCR Pathways 2023

Study: PMC4283216
Set type: genes read from a pathway figure of a published paper
Resource: https://pfocr.wikipathways.org/

Genes (11):
APC E2F1 GSK3A ILK MYC PDK1 SMAD2 SMAD3 SMAD4 SMAD6 SMAD7
